Gene list: GOMF_MRNA_CDS_BINDING
Species: Mus musculus
Database: MSigDB 2026.2.Mm, GO molecular function
Description: mRNA CDS binding
Exact source: GO:1990715

Members (8):
Hnrnpa2b1, Hnrnpk, Hnrnpl, Prrc2a, Prrc2b, Rbm24, Rbpms, Unk
